# NR4A3 (nuclear receptor subfamily 4 group A member 3)

Organism: Homo sapiens
Source: ChEA3 tissue library, colon
Content: genes co-expressed with the factor in samples of this tissue

Co-expressed genes (300):
GPR183 RPL32P1 FCER1A FLT3 RP13-228J13.8 MRPL37P1 NR4A2 C17orf107 CD83 SCN4B MPEG1 ZNF331 QRSL1P3 HLA-DPA2 OR52J1P RP11-254B13.4 CD80 CD1E TTYH2 SERPINB9 NONOP2 LRRC18 C10orf71 PHACTR2P1 CCL22
CLEC4F KCTD9P1 RP11-404F10.6 EGR2 PHACTR1 HLA-DPB1 CD207 KLF3P1 AC010733.5 OR2T2 CCL3L1 HLA-DRB4 RPS16P5 PRDM1 OR9Q2 YBX1P8 CNGA4 CIITA HLA-DOA NANOGP4 XCR1 OR5M5P HLA-DQB1 HLA-DPA1 LY9
ZNF415P1 ASTL WDFY4 CAP2P1 KDM6B LDLRAD4 ZNF366 KRTAP4-2 NFKB1 PSMD8P1 HLA-DMA RP11-638I2.10 MTRNR2L11 PRMT9 PDLIM1P4 CD1C CH17-8C20.5 RP11-34E5.4 HLA-DQB2 TAF9BP1 OR10J2P RP11-404O13.4 CYSLTR2 MTND4P14 RPS26P21
HLA-DRA OR7E100P RPS23P8 RP11-404F10.5 RP11-575G13.2 CXCR4 SFMBT2 MTCYBP3 DOCK10 CD1B OR5B21 RASGEF1B FCGR2C MARK2P8 OR2T7 ST18 ETV3 IL18BP RP11-10L12.2 RP11-571F15.2 EIF4EP1 ADA2 GPX6 PLAUR GPR132
RP11-444K7.8 TMEM273 CLEC9A DNAJC19P5 MTATP6P14 GCNT1P3 SLAMF7 RP11-470B22.1 RP1-3E10.2 OR8B2 DISC1 ADGRE4P OR4A14P CCL3L3 ARL4C GPR31 MTND5P3 PFKFB3 MYCL TIFAB MTCO3P31 C5orf58 RP1-319M7.2 ATP8B4 CD86
ZFP36 MTND1P24 CREM TET2 OR2T29 OR7K1P IL1B KLHL6 ETV6 PGAM1P7 IGHEP2 FAM180B GRK3 HLA-DRB9 RP13-228J13.6 MTND1P5 HIVEP1 PTGS2 CYRIA BHLHE40 SLAMF8 CRLF2 NLRP3 OR2AT4 GPRIN3
GAPDHP59 SSX5 CCL4L2 NEK4P1 ELMO1 FOSL2 MTND5P23 RPS17P13 DSE CCR5 MTCO1P4 RPS2P44 USP17L6P OCLM ANKRD66 TNFAIP3 OR8U3 REL CELA2B RAPGEF1 MAGEC3 CLEC10A OR2L8 CACNA2D3 NAP1L4P1
TTLL9 RP11-1109M24.13 KPRP SH2B3 RP11-147B8.4 OXCT2 FCF1P5 SLED1 OR51F2 U82671.8 FGD2 NFKBID NFATC2 RNASE13 DUSP10 RP3-393P12.1 RP11-44K6.5 RGS1 TRBVB KRT82 AHR HLA-DMB PTPRE GLUD1P9 CYP11A1
CD101 RP11-112L18.1 KPLCE OR5AU1 AL049758.2 SDCBPP1 MTND1P14 SMR3A OR56A3 PLSCR2 HIVEP3 OR7E136P OR2L5 MTND1P11 RP11-153M7.1 BACH1 RPEP2 MTCO1P1 MTCO2P23 RP11-740C1.2 HLA-DRB8 RP11-925D8.3 TNRC18P1 FPR3 GNGT2
SGK1 ZMIZ1 RP11-95M15.2 PIK3R6 MTCO2P7 CCRL2 FOXI2 TMCC1P1 MTRNR2L3 USP36 RP11-456P18.2 OR2L2 RP11-212J19.1 OR7E1P MTND5P29 AC013264.1 TRAF1 NUCLEOLINP2 CSF1R RP11-16E23.4 PRR30 BASP1P1 RP11-507K12.1 OLR1 ICOSLG
RP11-15J23.1 AC011999.1 KIR3DL1 GLA SRMP1 RP11-87O11.1 MTATP6P17 MTND1P30 C9orf72 YES1P1 SNAI1 OR2AT2P TASL DENND4A OR1D3P RP11-253I19.4 EDEM1 KBTBD8 OR51D1 XXBAC-BPG16N22.5 AOAH CPVL PHB1P2 UVRAG CCDC88A
EMILIN2 SDS MTND5P32 ZEB2 ZNF267 IL20 OR7E23P RP11-460E7.8 STARP1 HAVCR2 FGFR3P5 RCVRN AC008565.1 MTRNR2L10 HIVEP2 OR5B2 MTND5P2 LIPN RP11-12A2.1 CTC-327F10.1 GNA13 IL10RA TTC21A CD72 CCL3
